Disease: neutropenia
Species: Homo sapiens
Database: GenCC gene-disease validity submissions
Identifier: MONDO:0001475

Genes (2):
- ELANE (elastase, neutrophil expressed): definitive (autosomal dominant, ClinGen) PMID:10581030 PMID:11001877; strong (autosomal dominant, PanelApp Australia) PMID:3124897 PMID:19036076
- SRP19 (signal recognition particle 19): moderate (autosomal recessive, PanelApp Australia) PMID:36223592
